TG(14:1(9Z)/20:4(5Z,8Z,11Z,14Z)/18:4(6Z,9Z,12Z,15Z))
Homo sapiens, Harmonizome dataset HMDB Metabolites of Enzymes

Link: http://www.hmdb.ca/metabolites/HMDB48178
Set type: metabolite
Association: protein-metabolite associations by manual literature curation
Measurement: association by literature curation

Genes (34):
- MGLL (monoglyceride lipase)
- APOA1 (apolipoprotein A1)
- CPT1B (carnitine palmitoyltransferase 1B)
- PNLIPRP1 (pancreatic lipase related protein 1)
- LIPG (lipase G, endothelial type)
- MOGAT2 (monoacylglycerol O-acyltransferase 2)
- APOA5 (apolipoprotein A5)
- CEL (carboxyl ester lipase)
- MTTP (microsomal triglyceride transfer protein)
- PNLIP (pancreatic lipase)
- CETP (cholesteryl ester transfer protein)
- P4HB (prolyl 4-hydroxylase subunit beta)
- MOGAT3 (monoacylglycerol O-acyltransferase 3)
- MOGAT1 (monoacylglycerol O-acyltransferase 1)
- LIPC (lipase C, hepatic type)
- CD36 (CD36 molecule (CD36 blood group))
- LPL (lipoprotein lipase)
- LIPE (lipase E, hormone sensitive type)
- LIPA (lipase A, lysosomal acid type)
- APOE (apolipoprotein E)
- DGAT2 (diacylglycerol O-acyltransferase 2)
- APOC3 (apolipoprotein C3)
- DGAT1 (diacylglycerol O-acyltransferase 1)
- APOA4 (apolipoprotein A4)
- PNPLA3 (patatin like domain 3, 1-acylglycerol-3-phosphate O-acyltransferase)
- CPT1A (carnitine palmitoyltransferase 1A)
- APOB (apolipoprotein B)
- PNPLA4 (patatin like domain 4, phospholipase and triacylglycerol lipase)
- SLC27A1 (solute carrier family 27 member 1)
- PLB1 (phospholipase B1)
- CES1 (carboxylesterase 1)
- CPT2 (carnitine palmitoyltransferase 2)
- PNLIPRP2 (pancreatic lipase related protein 2 (gene/pseudogene))
- LIPF (lipase F, gastric type)
